Hypercholesterolemia
Homo sapiens, DisGeNET, all sources

UMLS: C0020443
Class: Disease or Syndrome

Score 0.3 or more (39):
APOB, LDLR, APOE, CYP7A1, PCSK9, LPL, HMGCR, ABCA1, LEP, LIPC, CETP, LDLRAP1, ABCG8, APOC3, ABCG5, LIPA, LPA, APOA1, SCARB1, PON1, VCAM1, SELE, CES1, GPD1, NR4A3,
STAP1, COL3A1, CTF1, EDN1, ICAM1, LCAT, MTTP, MYLK, NOX1, ANGPTL3, SAR1B, LMF1, GPIHBP1, NCF1

Score 0.1 to 0.3 (50):
SREBF2 SREBF1 ALPL CASP3 CYP51A1 GSR CASP9 CD40 CD40LG CSF1 G6PD MIF SCAP PPP4R3B ALB CAV1 JAG1 APOA2 CYP27A1 LRP6 PPP1R17 APTX CAV3 EPHX2 FLII
GHR IL6 LMNA MEF2A OCRL PHKA2 PHKG2 PYGL TTPA DGAT1 SLC7A7 DYRK1B SLC25A13 DEAF1 RAI1 SETX IQSEC2 PIK3R5 COG4 TDP1 NUP107 VMA22 VMA12 RSPO1 MIR6886

Score below 0.1, mostly text-mined (400):
AGT, SERPINE1, TNF, NPC1L1, CRP, CD36, AGTR1, CAD, CAT, ACE, IL1B, NOS3, CCR2, CYBA, CYP3A5, GPT, LRP5, OLR1, PSMD9, REN, CCL2, VEGFA, SLCO1B1, APP, CYP3A4,
DECR1, EGFR, ESR1, F3, MTHFR, NPY, PPIA, SORT1, SELP, SLC10A2, SOD1, SOD2, NR0B2, NR1I2, LIPG, CHDH, ACAT2, AFP, AGER, BCL2, C3, CCK, CD68, CPB2, CYBB,
DPP4, EDNRA, ENG, GABPA, GCG, GNB3, HMOX1, NR4A1, IL1A, IL2, IL10, PDX1, KDR, LEPR, NFE2L2, ABCB1, PON2, PPARA, MAPK1, ROS1, SCD, SLC5A2, SQLE, TGFB1, TRAF6,
VWF, CNBP, RAB7A, PLA2G7, SOAT2, ADIPOQ, ABCG2, SACM1L, SIRT1, UBIAD1, FOXP3, TLR9, NLRP3, RAB7B, LINC01194, LINC01672, ABCB7, ABO, ACACA, ACACB, ACAT1, ACLY, ACP3, ADA, ADAM10,
ADPRH, ADRA1A, ADRA2B, AGRP, AGTR2, ALOX15B, ANK1, ANXA2, APOF, APC, APOA4, APOBEC1, APOC2, APOD, APRT, KLK3, AR, ARG1, ARG2, RHOA, BMAL1, ARR3, ATF3, AVP, BCHE,
BRS3, TSPO, CAMP, CAPG, CAST, CASR, CBS, CHI3L1, CHRNA3, CHRNA5, CLU, ABCC2, COL15A1, COMT, CP, CSF2, CX3CR1, CXADR, CYP2B6, CYP2D6, CYP17A1, CYP19A1, DAB2, DHCR7, DIH1,
E2F1, PHC2, EPHB2, ESRRA, ESRRB, FABP2, ACSL4, FASN, FDFT1, FGF2, FGFR4, FH, FOXO1, FLNA, FLT1, MTOR, FSHMD1A, FSHR, G6PC1, GAPDH, GFAP, GH1, GJA1, GLP1R, GNAQ,
GPER1, GPR42, NR3C1, GTF2H1, HBA1, HDC, HIF1A, HLA-DRB1, HP, HSPA1A, HSPA1B, HSPA2, HSPA4, HSPA5, HSP90AA1, ID2, IKBKB, IL1RN, CXCL8, CXCR2, INS, INSR, ITGAL, ITGAM, ITGAX,
ITGB2, ITIH4, LAMC2, LCT, LGALS3, LOX, LRP2, MFAP1, NR3C2, MME, MMP1, MPG, MPI, MTNR1B, MT-TI, NEFH, NOS2, NOTCH1, NPC1, SLC11A2, NT5E, TNFRSF11B, PIK3CA, PIK3CB, PIK3CD,
PIK3CG, PLA2G1B, PLA2G2A, POMC, PPARG, PRKAB1, PRKAR1A, MAPK3, PRL, PSEN1, PTEN, PTPN2, PTPRC, RARRES2, S100A8, SCP2, CCL5, CXCL12, SFTPD, SI, SIM2, SLC15A1, SMPD1, SUMO2, SNCA,
SOAT1, SPG7, SSTR4, STAT3, SULT1E1, HNF1A, TFRC, THBS1, TJP1, TLR2, TLR4, TMSB4X, TNFRSF1B, TNXB, TRAF5, TRPC6, TYRP1, UCP1, UCP3, VLDLR, LAT2, XDH, YWHAZ, ALMS1, SCG2,
ST8SIA4, HMGA2, PLA2G6, CYP4F2, ABCB11, BECN1, ABCC3, TNFSF14, TNFRSF10B, SUCLA2, VNN1, SQSTM1, ZPR1, WASF1, MGAM, ARTN, ATG12, LPAR2, XPR1, RAB9A, GDF15, TBPL1, PTGES, CARTPT, ABCG1,
SNCAIP, HDAC9, PCLAF, OSBPL2, WASHC5, NR1I3, NR1H4, SH2B3, NR1H3, TRIM13, KLF2, STK25, ATG7, NPC2, KHDRBS1, CXCR6, TNFSF13B, WASF3, UTS2, COPS5, SPACA9, CAPN10, AKAP10, SLCO2B1, COG2,
MMRN1, TBC1D9, LPIN1, CABIN1, CD2AP, BACE1, NUP62, PLA2G15, FGF21, SLC17A5, INTU, CHIA, IL37, GNMT, HPGDS, NOB1, MYLIP, NOX4, ADIPOR1, INSIG2, DCTN4, RXFP3, SPG21, SIRT6, IL23A,
BCL11A, HDL3, TREM2, TREM1, DDIT4, DLL4, UGT1A1, TET2, ENAH, ACSS2, APOBR, APOM, ASAH2, ACKR3, KLHL1, ABCG4, ATG3, GGCT, EHMT1, LPAL2, SRCIN1, GFOD2, ACCS, BUD13, G6PC3,
OSCP1, RBM45, MIR124-1HG, ZNF627, MPEG1, OR10A4, CLEC9A, ENHO, MIRLET7G, MIR126, MIR150, MIR221, MIR27A, MIR30C1, MIR30C2, MIR98, MIR146B, CXADRP1, MIR652, ZGLP1, SYCE1L, OCLN, MICA, LOC102724560, LNCARSR
